melanocyte apoptotic process
Bos taurus, Gene Ontology annotations

Any apoptotic process in a melanocyte, the main structural component of the epidermis.

Identifier: GO:1902362
Parent terms: is a apoptotic process
Aspect: biological process
Evidence codes: IEA electronic annotation

Genes annotated directly (1):
- FAP (fibroblast activation protein alpha): involved in, IEA
